# MP:0000877 abnormal Purkinje cell morphology

Organism: Mus musculus
Source: Enrichr library MGI Mammalian Phenotype 2017
Set type: genes associated with a phenotype

Genes (67):
Abcd2, Adamts4, Als2, Arcn1, Arsa, Arsg, Atm, Atp7a, Atxn2, Atxn3, Atxn7, Bmi1, Cacna1a, Cacna2d2, Camk4, Ccnd2, Chp1, Cntn1, Cntnap1, Cp, Crybb2, Dpysl5, Fgf17, Fmr1, Gas1,
Glrb, Gm2a, Gnpat, Grid2, Herc1, Hgsnat, Idua, Ip6k3, Ireb2, Kcnj6, Lrp8, Map1a, Map1b, Map2, Mapk8ip2, Myh10, Naglu, Ncoa1, Npc1, Pex2, Pura, Pvalb, Rb1, Reln, Rpl27a,
Sacs, Scyl1, Sgce, Sil1, Skor2, Slc1a3, Slc9a1, Sparcl1, Sptbn2, Sun1, Thrb, Tpp1, Trpc3, Ube4b, Ugt8a, Unc5c, Vim
